Organism: Mus musculus
Source: MSigDB 2026.2.Mm, GO biological process

Members (7):
Cbfb, Nckap1l, Runx1, Runx3, Slc4a2, Socs1, Zbtb7b

Gene set: GOBP_REGULATION_OF_CD8_POSITIVE_ALPHA_BETA_T_CELL_DIFFERENTIATION
regulation of CD8-positive, alpha-beta T cell differentiation
Exact source: GO:0043376
